Organism: Xenopus tropicalis
Source: Gene Ontology annotations
Aspect: molecular function
Evidence codes: IBA biological aspect of ancestor; IEA electronic annotation

Genes annotated directly (2):
- ptafr (platelet activating factor receptor): enables, IBA
- gpr171: enables, IBA

Genes annotated directly: enables, IEA (7):
p2ry6, LOC100489852, p2ry8, p2ry4, p2ry2, p2ry1, LOC116406441

Genes annotated directly: enables, IEA; IBA (4):
gpr87, p2ry13, p2ry12, p2ry14

Further genes annotated to more specific terms (1):
p2ry11

GO term: G protein-coupled purinergic nucleotide receptor activity
Combining with a purine nucleotide and transmitting the signal across the membrane by activating an associated G-protein; promotes the exchange of GDP for GTP on the alpha subunit of a heterotrimeric G-protein complex.
Identifier: GO:0045028
Synonyms: G protein coupled purinergic nucleotide receptor activity; G-protein coupled purinergic nucleotide receptor activity; purinergic nucleotide receptor activity, G protein coupled; purinergic nucleotide receptor activity, G-protein coupled
Parent terms: is a purinergic nucleotide receptor activity; is a G protein-coupled receptor activity
Child terms with annotated genes: G protein-coupled ADP receptor activity (1); G protein-coupled ATP receptor activity (2)
